Organism: Homo sapiens
Source: Harmonizome dataset Phosphosite Textmining Biological Term Annotations
Set type: biological term
Association: protein-biological term associations by occurrence of biological term in abstracts of publications describing phosphosite on protein
Measurement: association by text-mining

Genes (356):
FOS, IKZF1, TNNI3, CNN1, AQP2, PRDX6, PEBP1, TRPM4, PDE3A, TRPC6, RALB, MAP2K1, PLEC, GRIN1, CUL5, NCF4, CD36, MAP2K6, SFPQ, GNAZ, AR, SLC5A6, GUCY2C, ILF3, HTR1A,
ADRA1B, MECP2, SMPD1, CFL1, APP, PAM, MAPK3, TACSTD2, ARHGDIB, ERBB2, BLVRA, CRYAB, RHOA, CEBPB, WIPF1, KCNK2, HSPB1, MAPK9, ACACB, HOXA9, ETS2, KCNMA1, TOPBP1, MAP2K2, IKBKB,
MRTFA, CRTC2, RPS6KB1, PLA2G4A, GRIA2, ACE, PLEK, PLCG1, MARK2, CACNA1B, MOK, AQP1, FECH, FPR2, VDR, DNM1, GRIN2B, ALOX5, MMP14, PLCB3, KCNN4, SDC4, HNRNPD, CLCN1, CTNNB1,
MYH9, CALY, SRF, MARCKS, PRKCD, RGS5, KCNJ5, METTL1, PEA15, LCP2, IRS1, LMNB2, DUSP16, AQP4, MYCL, SH2B1, MKNK1, GRK2, SP1, PTPN12, CAMK2A, ADAM17, PTK2, ATF1, PPP1R1B,
CREBBP, PSEN2, GMFB, KCNJ8, FOXO3, SH3BP2, PXN, KCNC4, BCL2L11, AMPH, DRD2, MAPK7, RPS6, ESR1, TRPV4, SNAP23, PTPN7, PIK3R1, H3-3A, SNAP25, NFKBIB, LIMK2, FXYD1, ASGR2, HSPB6,
TFRC, ADRA2A, ELK1, PPP1R12A, VASP, ADD1, CD3G, TRPM6, ACO1, ATP7B, PTPRA, IL2RA, PRKCB, PLD1, PTGIR, AKT1S1, HMGN1, AANAT, IL1R1, MAPK8, NR1H4, GRIA4, SMAD6, RASGRP1, MET,
SYK, KRT17, RELA, CACNA1D, SPHK1, ITGB7, MKNK2, MYL12B, TRPC3, RAF1, PTK2B, OCLN, GSK3B, CD4, MAPK1, KCNJ3, CLEC12B, SYT1, RIPK4, P2RX2, KCNJ12, PLCB1, RHO, NR4A1, GJB1,
AKT1, EIF4E, PTPN11, SHC1, PRKD1, ADCY6, CNN3, RPS6KA3, HVCN1, AGTR2, PPP1R1A, ADCY2, FADD, INSR, GRID2, MAPK14, HDAC7, SLC1A1, ASIC3, HNRNPK, FYN, TGM1, FLI1, PITPNC1, RUNX1,
TDG, CHRNA4, HABP4, AGTR1, TSC2, P2RY2, PLAU, CEACAM1, PRKCQ, CXCR2, ATF2, S100A9, LCP1, CACNA1E, RPS6KB2, DGKD, CCR5, STK17B, HRAS, STAT1, EPB41, JAK2, BCL10, AGER, SLC6A3,
G6PD, DBI, EIF4EBP1, MAP3K1, GAP43, STAT3, KRT8, H3-3B, AQP5, LCK, SRC, JUN, RPS6KA4, ICAM1, CASR, SNCA, RAB11A, LYN, IL6ST, DUOX1, TRPV1, PIP5K1B, H3C1, NRGN, ASIC1,
JUND, MCL1, NFATC2, CD44, HNF4A, STMN1, RGS9, C5AR1, RPS6KA1, KCNE1, DPYSL2, CASP9, NFKBIA, ADD2, PDGFRB, SSTR2, PAG1, POU2AF1, GRIN2A, KIDINS220, GRIA1, SLC1A2, CALD1, NCF1, FSCN1,
DAG1, TP53, HRH1, PPARG, KCNA2, ITGB2, DAB2, CSPG4, GNG12, CORO1B, CHN2, SLC14A2, CORO1A, RPS6KA5, IQGAP1, NOS3, HEXIM1, MYLK, CNR1, SLC4A3, VIM, CD5, MYL7, KCNA1, RBM17,
EGFR, PRKD2, CDC42BPA, TRPV5, MEP1B, ITGA3, PTPN1, GNAI2, PRKG1, HBEGF, PPP1R14A, GLP1R, MAP1LC3B, GSK3A, NPR2, PITPNA, ATP1A1, CTTN, APPL1, PRKCA, OPRD1, BAD, PTRH2, SELP, ITGA6,
BRAF, CREB1, GIT1, SLC6A6, KCNJ4, CSK, CAD, SPN, NOX5, GJA1, IRS2, EIF4G1, RTKN, OPRM1, KIT, RET, LTB4R, GRIA3, CFLAR, SPHK2, AFAP1, TH, FSHR, STAT4, PRKCZ,
STXBP1, SLC6A2, NHERF1, CACYBP, PPARA, HES1

Gene list: phorbol
